sneeze reflex
Macaca mulatta, Gene Ontology annotations

A reflex process that expels air forcibly from the mouth and nose in an explosive, spasmodic involuntary action resulting chiefly from irritation of the nasal mucous membrane.

Identifier: GO:0160023
Synonyms: sternutation
Parent terms: is a reflex
Aspect: biological process
Evidence codes: IBA biological aspect of ancestor; IEA electronic annotation

Genes annotated directly (2):
- NMB (neuromedin B): involved in, IBA; IEA
- NMBR (neuromedin B receptor): involved in, IEA
